TG(18:2(9Z,12Z)/20:4(8Z,11Z,14Z,17Z)/20:4(8Z,11Z,14Z,17Z))
Homo sapiens, Harmonizome dataset HMDB Metabolites of Enzymes

Link: http://www.hmdb.ca/metabolites/HMDB52781
Set type: metabolite
Association: protein-metabolite associations by manual literature curation
Measurement: association by literature curation

Genes (34):
- APOA1 (apolipoprotein A1)
- APOA4 (apolipoprotein A4)
- APOA5 (apolipoprotein A5)
- APOB (apolipoprotein B)
- APOC3 (apolipoprotein C3)
- APOE (apolipoprotein E)
- CD36 (CD36 molecule (CD36 blood group))
- CEL (carboxyl ester lipase)
- CES1 (carboxylesterase 1)
- CETP (cholesteryl ester transfer protein)
- CPT1A (carnitine palmitoyltransferase 1A)
- CPT1B (carnitine palmitoyltransferase 1B)
- CPT2 (carnitine palmitoyltransferase 2)
- DGAT1 (diacylglycerol O-acyltransferase 1)
- DGAT2 (diacylglycerol O-acyltransferase 2)
- LIPA (lipase A, lysosomal acid type)
- LIPC (lipase C, hepatic type)
- LIPE (lipase E, hormone sensitive type)
- LIPF (lipase F, gastric type)
- LIPG (lipase G, endothelial type)
- LPL (lipoprotein lipase)
- MGLL (monoglyceride lipase)
- MOGAT1 (monoacylglycerol O-acyltransferase 1)
- MOGAT2 (monoacylglycerol O-acyltransferase 2)
- MOGAT3 (monoacylglycerol O-acyltransferase 3)
- MTTP (microsomal triglyceride transfer protein)
- P4HB (prolyl 4-hydroxylase subunit beta)
- PLB1 (phospholipase B1)
- PNLIP (pancreatic lipase)
- PNLIPRP1 (pancreatic lipase related protein 1)
- PNLIPRP2 (pancreatic lipase related protein 2 (gene/pseudogene))
- PNPLA3 (patatin like domain 3, 1-acylglycerol-3-phosphate O-acyltransferase)
- PNPLA4 (patatin like domain 4, phospholipase and triacylglycerol lipase)
- SLC27A1 (solute carrier family 27 member 1)
